GOBP_REGULATION_OF_LIPID_STORAGE
Mus musculus, MSigDB 2026.2.Mm, GO biological process

regulation of lipid storage

Exact source: GO:0010883

Members (51):
Mup11, Lep, Fxn, C3, Ttc39b, Mup3, Srebf2, Ces1a, Crp, Mup5, Mup4, Apob, Ptpn2, Plin3, Scarb1, Itgav, Fto, Msr1, Alkbh7, Tmem135, Clstn3, Abcg1, Nr1h3, Acacb, Nfkb1,
Nfkbia, Sirt1, Pla2g10, Pparg, Ces1f, Ikbke, Plin5, Hilpda, Nr1h2, Plin2, Ces1e, Itgb3, Mup1, Cd36, Lpl, Ces1g, Taok3, Ppara, Mest, Mup2, Zc3h12a, Trem2, Asxl1, Ehd1, Vstm2a,
Asxl2
